Set: Malignant melanoma of ciliary body
Species: Homo sapiens
Database: Enrichr library DisGeNET
Set type: genes associated with a disease
Resource: https://www.disgenet.org

Genes (14):
- BAP1 (BRCA1 associated deubiquitinase 1)
- TMED7-TICAM2 (TMED7-TICAM2 readthrough)
- ZNRD2 (zinc ribbon domain containing 2)
- KIT (KIT proto-oncogene, receptor tyrosine kinase)
- DCTN6 (dynactin subunit 6)
- SF3B1 (splicing factor 3b subunit 1)
- GNA11 (G protein subunit alpha 11)
- TMED7 (transmembrane p24 trafficking protein 7)
- GNAQ (G protein subunit alpha q)
- PSMD9 (proteasome 26S subunit, non-ATPase 9)
- TICAM2 (TIR domain containing adaptor molecule 2)
- CYSLTR2 (cysteinyl leukotriene receptor 2)
- CCND1 (cyclin D1)
- IFI27 (interferon alpha inducible protein 27)
